Organism: Homo sapiens
Source: ChEA3 tissue library, breast
Content: genes co-expressed with the factor in samples of this tissue

Co-expressed genes (300):
TAF1C, POLR2J3, SPPL2B, KMT2B, MAN2C1, LRCH4, ARHGEF1, TUBGCP6, SGSM2, TNK2, NPIPA1, NPIPB5, RP11-231C14.4, GGA1, GIGYF1, MAPK8IP3, MAU2, AP1G2, CLASRP, FAM193B, TTLL3, TECPR1, VPS9D1, CHKB, ZMIZ2,
PHYKPL, ANKRD11, RP11-274B21.3, ZNF785, AGAP6, CDK10, CCDC57, TNFRSF25, CCDC88B, GLI4, AKAP17A, FHIP2B, MZF1, ABCA7, LENG8, JMJD7-PLA2G4B, PKD1, PNKP, MIB2, AFG3L1P, MICAL1, MROH1, LIME1, RHOT2, LMF1,
TCF25, ZNF862, MTMR9LP, ATAD3B, RTEL1-TNFRSF6B, ZBTB48, TEPSIN, MMP25, AGER, HEXD, SAP25, CYBC1, TRMT2A, DMPK, SELENOO, EP400P1, PLA2G4B, CAPN10, TMEM86B, NPIPB3, PKD1P6, D2HGDH, C1orf159, BICRA, SYMPK,
PPP1R12C, ZNF692, IRF3, HOOK2, FCSK, CUL9, WASH2P, TYK2, SPDYE3, INPP5E, HDAC10, FBRSL1, ZFTRAF1, SNAPC4, PIDD1, CLCN7, SFSWAP, PLCB2, ARHGAP4, AGAP4, TNFRSF14, FAAP100, ZNF316, TMC6, TMEM259,
CFAP410, CAPN15, YJU2B, PILRB, ZNF76, MYO15B, WASH6P, BRF1, APBB3, CCNL2, TCIRG1, ZNF783, ACAP3, AC138969.4, DENND4B, ECHDC2, SNRNP70, FASTK, CHKB-CPT1B, NISCH, PTOV1, INTS11, ZNF142, RABEP2, ATP13A1,
SPDYE10, WDR90, TSC2, SULT1A3, AP5Z1, OBSCN, CICP14, ABHD17A, PPP6R2, SLC12A9, COL27A1, GMIP, TRIM56, NPIPB4, CPSF1, RHPN1, PCED1A, DTX3, EML3, NKTR, ADAMTS10, PNISR, KIFC2, HSF4, TBC1D17,
IDUA, PLEKHG2, RP11-1212A22.1, LZTR1, NEIL1, NBEAL2, NOXA1, GRAMD1A, ATG4B, ARHGAP33, RP11-514P8.6, FLYWCH1, TRABD, AGAP5, MICALL2, RHBDF1, FAM156B, SZT2, SLC25A29, PPP6R1, CPT1B, APBA3, RP11-1212A22.4, DNAH1, SHFL,
TAFAZZIN, PLXNB1, CLDN15, ACBD4, ENGASE, MAMDC4, DUS1L, HIP1R, WDR6, SYTL1, DHX34, WASH3P, POLR2J2, PACS2, CENPT, PPP1R16A, TEN1-CDK3, AKAP8L, DMAP1, TSPOAP1, TMEM175, USP20, FAM157A, NEURL4, ADCK5,
CABIN1, DNHD1, NFATC2IP, CSAD, ANKRD13D, SPDYE16, TOP3B, PSD4, PLEKHM1P1, ANKS3, RFNG, MNT, USP36, RNF31, SGSM3, EHMT2, SRRM2, DENND6B, HDAC7, SGSH, DGKZ, PARVG, WASH7P, TRAPPC14, HDAC6,
PRSS53, CCDC154, ARFGAP1, TMEM198B, AC093838.4, CIAO3, SPRN, POLM, CNKSR1, PARP10, HGS, LCAT, PI4KAP2, ZNF83, SLC38A10, PRKRIP1, GAK, RRP7BP, FBXO46, RP4-800G7.2, TMC8, JUND, ANO9, CDK5RAP3, PARP6,
CROCC, CLK3, GRK2, KAT2A, MAN2A2, NPDC1, TELO2, BICDL2, KCTD13, ENOSF1, GABBR1, E4F1, SH3BP2, CC2D1A, AGAP3, MYL5, ACSF3, RASAL3, RP11-384K6.6, EME2, ZNF444, RP11-291L22.9, YPEL3, CDAN1, STK25,
SLC27A1, AHSA2P, AP000347.4, ATN1, STAT6, DGKQ, DNASE1, INPPL1, LTBP3, SAFB2, NLRC5, ZNF814, ANAPC2, SEMA6C, PICK1, MYO1F, LIMD2, NRBP2, STAB1, PKD1P1, TNRC6C, GSDMD, NPEPL1, STAG3L3, CHTF18

Transcription factor: ZNF276 (zinc finger protein 276)
